hsa-miR-642a
Homo sapiens, Harmonizome dataset TargetScan Predicted Conserved microRNA Targets

microRNA 642a. microRNAs (miRNAs) are short (20-24 nt) non-coding RNAs that are involved in post-transcriptional regulation of gene expression in multicellular organisms by affecting both the stability and translation of mRNAs. miRNAs are transcribed by RNA polymerase II as part of capped and polyadenylated primary transcripts (pri-miRNAs) that can be either protein-coding or non-coding. The primary transcript is cleaved by the Drosha ribonuclease III enzyme to produce an approximately 70-nt stem-loop precursor miRNA (pre-miRNA), which is further cleaved by the cytoplasmic Dicer ribonuclease to generate the mature miRNA and antisense miRNA star (miRNA*) products. The mature miRNA is incorporated into a RNA-induced silencing complex (RISC), which recognizes target mRNAs through imperfect base pairing with the miRNA and most commonly results in translational inhibition or destabilization of the target mRNA. The RefSeq represents the predicted microRNA stem-loop. [provided by RefSeq, Sep 2009] (NCBI Entrez Gene Database, 693227)

Link: http://www.targetscan.org/cgi-bin/targetscan/vert_70/targetscan.cgi?mirg=hsa-miR-642a
Set type: microRNA
Association: target gene-microRNA associations predicted using conserved miRNA seed sequences
Measurement: association by computational motif search

Genes (282):
MOB3C, INO80, TM9SF3, CMTM4, HOXC6, PTP4A2, MAP3K2, INA, MSL3, C21orf91, BRINP3, C1GALT1, SOHLH1, APMAP, ERBIN, EEF2, CYP27C1, TENT5A, UBR5, LYZL2, COMMD3, HECTD3, ABL2, AFAP1L1, CAPZA2,
RAPGEFL1, TREM1, ORMDL2, CDH2, ARL3, PTDSS1, ARIH1, PHOSPHO2-KLHL23, TLR4, MEF2D, WASF3, SUZ12, KLHL23, ACTR3C, SIPA1L2, XKR6, UVRAG, KRT85, STIMATE, TGFBR1, THUMPD1, SP8, LIMS4, SS18, FCGR1A,
LIMS3, PRLHR, TBC1D12, PPP1R18, COL1A2, PLAT, SYT11, BCAS1, DES, CNP, SZRD1, GLCCI1, SLC5A3, U2AF2, SOWAHB, SPTBN1, TIPE3, TNPO3, VSIG4, RNF44, ACSL3, LSS, TMEM115, ADAMTSL3, FHIP2A,
TNS1, KDM4C, SETDB2, ZC3H10, SSC4D, ATXN7L1, ITPRIPL2, S1PR3, SNX6, P4HA3, PAQR7, TVP23C, AP4E1, COL5A3, RIMS3, ZC3H6, GNAQ, PDGFRA, NUS1, MIP, KCNK15, LRRTM3, SIX3, SLC28A3, RAB6A,
ZNF395, WTAP, LMAN1, ARFGEF3, SLC2A4, KIF5A, HIC2, GREM1, HOMEZ, ZKSCAN1, SRSF6, VCPIP1, AGFG1, C22orf23, MED1, GPD2, FGF2, CERS2, MFHAS1, SLC5A6, PTPN7, TACR1, PATJ, FAM199X, NECTIN1,
CORO2A, AMBRA1, SLC9A8, ENAH, ZFHX4, PRR29, ZNF618, CHTF8, SUV39H1, MPZL1, SLC2A3, GNL3L, CCDC107, AHCYL1, RNF125, BMP1, FAM241B, SEPTIN3, RFX5, SLC30A3, B4GALT3, KIRREL1, MBNL3, PLXNA2, RBM27,
HLF, LVRN, CNOT6L, C3orf18, PIK3R1, ZNF385C, ITSN1, SDHC, HOXC11, EMX1, CALM2, SHROOM4, PIP5K1A, ATF7, ADGRA2, RETREG3, LTB4R, PALM, AP1S1, RALGAPB, USF2, ARIH2, PPARGC1B, HCN4, EMP1,
RUNX1, DDX21, CCNG2, FOXJ3, BBC3, ZNRF1, ZDHHC5, GLI3, HIP1, CUEDC2, ELOA, HYCC2, FMNL3, TREML2, CDHR3, NR1H2, ZC3H12A, SLC44A2, PORCN, FBXO41, AGO1, FOXJ2, SLC11A2, RUNX1T1, LRATD2,
PNMA8B, TP53INP2, CCND3, BEND3, SLC39A7, ACVR1B, BMPR2, ESRRA, SKAP2, PRIMA1, TMEM260, TOM1L2, ZEB2, CEBPA, FKBP4, JMY, ZFAND5, ANGPTL4, GRIN1, TNRC6B, GTPBP10, CYTH4, EPB41L1, UBTF, CUX1,
ZSCAN29, ELN, NCBP3, EFNB1, NAA50, KLF13, SP7, PDZD4, SLC23A2, HSPA12B, MCTS1, SAMD4A, PPP1R16B, IRF1, PCDH11Y, HNRNPUL2, DNAL1, DDN, GIGYF2, MOB3B, IRF6, DHCR24, SPRY3, TRIOBP, CREB3L2,
ARRB1, SYNPO2, FAM219B, SRF, SLC1A4, MAFF, TSHZ2, C6orf89, ZNF81, CREB1, POMT2, GFAP, ZDHHC9, ERP44, NSD1, SIPA1L3, ZFTA, LYPD6, ZC3H12C, NSL1, LUZP1, LRATD1, DUSP4, MXD1, NKD1,
SZT2, NOL9, AMER1, IGFBP5, MEX3A, FBXO32, TFCP2L1
